GO term: box H/ACA snoRNA binding
Species: Homo sapiens
Database: Gene Ontology annotations
Description: Binding to a box H/ACA small nucleolar RNA.
Identifier: GO:0034513
Parent terms: is a snoRNA binding
Aspect: molecular function
Evidence codes: IBA biological aspect of ancestor; IPI physical interaction

Genes annotated directly (4):
- DKC1 (dyskerin pseudouridine synthase 1): enables, IPI with RNAcentral:URS0000210FD6_9606 PMID:18082603
- GAR1 (GAR1 ribonucleoprotein): enables, IPI with RNAcentral:URS00000DE3E2_9606 PMID:10757788; IPI with RNAcentral:URS0000148398_9606 PMID:10757788; IPI with RNAcentral:URS0000210FD6_9606 PMID:10757788; IBA
- NHP2 (NHP2 ribonucleoprotein): enables, IPI with RNAcentral:URS0000210FD6_9606 PMID:18082603; IBA
- NOP10 (NOP10 ribonucleoprotein): enables, IPI with RNAcentral:URS0000210FD6_9606 PMID:18082603
